# protein deneddylation

Organism: Rattus norvegicus
Source: Gene Ontology annotations
Aspect: biological process
Evidence codes: IBA biological aspect of ancestor; IEA electronic annotation; ISO sequence orthology; ISS sequence or structural similarity

The removal of a ubiquitin-like protein of the NEDD8 type from a protein.

Genes annotated directly (6):
- Cops2 (COP9 signalosome subunit 2): involved in, IBA; IEA; ISO
- Cops4 (COP9 signalosome subunit 4): involved in, ISS; IEA; ISO
- Cops7b (COP9 signalosome subunit 7B): involved in, IBA; IEA; ISO
- Gps1 (G protein pathway suppressor 1): involved in, IBA; ISO
- Senp8 (SUMO peptidase family member, NEDD8 specific): involved in, IBA
- Tor1a (torsin family 1, member A): involved in, ISS; IEA; ISO

Genes annotated directly: involved in, IEA; ISO (5):
- Cops3 (COP9 signalosome subunit 3)
- Cops5 (COP9 signalosome subunit 5)
- Cops6 (COP9 signalosome subunit 6)
- Cops7a (COP9 signalosome subunit 7A)
- Cops8 (COP9 signalosome subunit 8)

Identifier: GO:0000338
Parent terms: is a protein modification by small protein removal
